GO term: platelet-derived growth factor receptor-beta signaling pathway
Species: Homo sapiens
Database: Gene Ontology annotations
Description: The series of molecular signals initiated by the binding of a ligand to a beta-type platelet-derived growth factor receptor (PDGFbeta) on the surface of a signal-receiving cell, and ending with the regulation of a downstream cellular process, e.g. transcription.
Identifier: GO:0035791
Synonyms: betaPDGF receptor signaling pathway; PDGF receptor-beta signaling pathway; PDGFR-beta signaling pathway; platelet-derived growth factor receptor-beta signalling pathway
Parent terms: is a platelet-derived growth factor receptor signaling pathway
Child terms with annotated genes: regulation of metanephric mesenchymal cell migration by platelet-derived growth factor receptor-beta signaling pathway (3)
Aspect: biological process
Evidence codes: IBA biological aspect of ancestor; IDA direct assay; IEA electronic annotation; IMP mutant phenotype

Genes annotated directly (6):
- ABL1 (ABL proto-oncogene 1, non-receptor tyrosine kinase): involved in, IMP (causally upstream of peptidyl-tyrosine autophosphorylation) PMID:24520051
- CLASP2 (cytoplasmic linker associated protein 2): involved in, IDA PMID:24520051
- LOX (lysyl oxidase): involved in, IBA
- PDGFRB (platelet derived growth factor receptor beta): involved in, IMP PMID:2554309; IMP PMID:26599395
- PDGFRL (platelet derived growth factor receptor like): involved in, IEA
- PTPN1 (protein tyrosine phosphatase non-receptor type 1): involved in, IMP PMID:14966296; IEA

Further genes annotated to more specific terms (2):
PDGFA, PDGFB
